Organism: Xenopus laevis
Source: Gene Ontology annotations
Aspect: biological process
Evidence codes: IEA electronic annotation; ISS sequence or structural similarity

Genes annotated directly (5):
- kics2.L (KICSTOR subunit 2 L homeolog): acts upstream of or within, ISS
- rnf152.S (ring finger protein 152 S homeolog): acts upstream of or within, ISS
- rnf152.L (ring finger protein 152 L homeolog): acts upstream of or within, IEA; ISS
- sesn1.L (sestrin 1 L homeolog): acts upstream of or within, ISS; IEA
- castor2.L (cytosolic arginine sensor for mTORC1 subunit 2 L homeolog): acts upstream of or within, ISS; IEA

Genes annotated directly: acts upstream of or within, IEA (7):
atm.L, castor1.L, castor2.S, nprl2.S, sesn2.L, sesn3.L, sesn3.S

GO term: negative regulation of TORC1 signaling
Any process that stops, prevents or reduces the frequency, rate or extent of TORC1 signaling.
Identifier: GO:1904262
Synonyms: down regulation of TORC1 signal transduction; down regulation of TORC1 signaling; down-regulation of TORC1 signal transduction; down-regulation of TORC1 signaling; downregulation of TORC1 signal transduction; downregulation of TORC1 signaling
Parent terms: is a negative regulation of TOR signaling; is a regulation of TORC1 signaling
Regulates: negatively regulates TORC1 signaling
